SMG1 (Homo sapiens): relations recorded in curated interaction databases

SMG1 interacts with BCL2L14 (IntAct/BioGRID) [PMID 30833792]; BTF3 (BioGRID) [PMID 33644029]; C3orf18 (BioGRID) [PMID 33961781]; CBX4 (IntAct) [PMID 21282530]; CDH5 (HPRD) [PMID 10428027]; CNBP (BioGRID) [PMID 35271311]; CTIF (BioGRID) [PMID 29395067]; DAZL (BioGRID) [PMID 29395067]; DDX24 (BioGRID) [PMID 35864588]; DDX3X (BioGRID) [PMID 29395067]; DDX6 (BioGRID) [PMID 29395067]; DISC1 (IntAct) [PMID 31413325]; EEF2 (IntAct/BioGRID) [PMID 20371770]; EGFR (BioGRID) [PMID 28065597]; EIF4A2 (IntAct/BioGRID) [PMID 17353931, 29395067]; EIF4A3 (IntAct/BioGRID) [PMID 16452507, 19417104, 20371770, 35831314]; ELAVL1 (BioGRID) [PMID 19322201]; EPHA1 (IntAct/BioGRID) [PMID 28514442, 33961781]; ETF1 (IntAct) [PMID 16452507]; FAM120C (BioGRID) [PMID 29395067]; FMR1 (BioGRID) [PMID 29395067]; FXR1 (BioGRID) [PMID 29395067]; FXR2 (BioGRID) [PMID 29395067]; FZR1 (BioGRID) [PMID 33306668]; GAPDH (IntAct) [PMID 19417104].
SMG1 interacts with GSPT1 (BioGRID) [PMID 16452507, 35831314]; GSPT2 (IntAct/BioGRID) [PMID 16452507]; GYPA (BioGRID) [PMID 33961781]; HAUS2 (BioGRID) [PMID 23443559]; HSP90AA1 (BioGRID) [PMID 20371770]; HSP90B1 (IntAct/BioGRID) [PMID 26496610]; HSPA4 (BioGRID) [PMID 20371770]; HTR6 (BioGRID) [PMID 23027611]; IER3IP1 (BioGRID) [PMID 36736316]; IGF2BP1 (BioGRID) [PMID 29395067]; IGF2BP2 (BioGRID) [PMID 29395067]; KBTBD4 (BioGRID) [PMID 33417871]; KRT8 (BioGRID) [PMID 34079125]; LMNA (IntAct) [PMID 19417104]; LSM14A (BioGRID) [PMID 29395067]; MAGOH (IntAct/BioGRID) [PMID 16452507, 19417104, 20371770]; MEX3B (BioGRID) [PMID 29395067]; MKI67 (IntAct/BioGRID) [PMID 26949251]; MKRN2 (BioGRID) [PMID 29395067]; MOV10 (BioGRID) [PMID 29395067]; NCBP2 (IntAct/BioGRID) [PMID 16452507]; NDEL1 (IntAct) [PMID 31413325]; NECAP2 (BioGRID) [PMID 35271311]; NKX2-5 (IntAct/BioGRID) [PMID 35140242]; NPTN (BioGRID) [PMID 33961781].
SMG1 interacts with NR3C1 (BioGRID) [PMID 31182584]; PABPC1 (IntAct/BioGRID) [PMID 16452507]; POLR2E (IntAct/BioGRID) [PMID 20371770]; PRKCI (BIND/BioGRID/HPRD) [PMID 8524286]; PRKN (BioGRID) [PMID 35256949]; PRRC2A (BioGRID) [PMID 29395067]; RBM8A (IntAct/BioGRID) [PMID 16452507, 19417104, 20371770, 35271311, 35831314]; RNF214 (BioGRID) [PMID 29395067]; RUVBL1 (IntAct/BioGRID) [PMID 20371770]; RUVBL2 (IntAct/BioGRID) [PMID 20371770]; SIK2 (BioGRID) [PMID 33947818]; SIRT6 (BioGRID) [PMID 34244565]; SLC15A3 (IntAct/BioGRID) [PMID 30833792]; SMAD9 (BIND/HPRD) [PMID 15231748]; SMG5 (HPRD) [PMID 14636577]; SMG6 (BioGRID) [PMID 29395067]; SMG7 (IntAct/BioGRID) [PMID 16452507, 29395067, 31732746]; SMG8 (IntAct/BioGRID) [PMID 19417104, 20371770, 20817927]; SMG9 (IntAct/BioGRID) [PMID 19417104, 20371770, 20817927, 26496610]; SNAPIN (IntAct/BioGRID) [PMID 23414517]; SNCA (BioGRID) [PMID 36634849]; SQSTM1 (BioGRID) [PMID 30581152]; SRRT (BioGRID) [PMID 35831314]; SUN2 (IntAct/BioGRID) [PMID 30833792]; SYNCRIP (IntAct) [PMID 19417104].
SMG1 interacts with TDRD3 (BioGRID) [PMID 29395067]; TELO2 (IntAct/BioGRID) [PMID 18160036, 20427287]; TP53 (BIND) [PMID 15175154]; TRIM67 (BioGRID) [PMID 36215168]; TRIM71 (BioGRID) [PMID 31732746]; TTI1 (IntAct/BioGRID) [PMID 20371770, 20427287, 20810650]; TUBA1A (BioGRID) [PMID 20371770]; TUBG1 (BioGRID) [PMID 20371770]; UNK (BioGRID) [PMID 29395067]; UPF1 (BIND/IntAct/BioGRID/HPRD) [PMID 11544179, 15175154, 16452507, 18256688, 18423202, 19417104 and 2 more]; UPF2 (IntAct/BioGRID/HPRD) [PMID 11544179, 16452507, 18256688, 19417104, 20371770, 35831314]; UPF3A (IntAct/BioGRID/HPRD) [PMID 11544179, 16452507, 18256688]; UPF3B (IntAct/BioGRID) [PMID 16452507, 18256688, 35831314]; VIRMA (BioGRID) [PMID 29507755]; YTHDF2 (BioGRID) [PMID 29395067]; YTHDF3 (BioGRID) [PMID 29395067]; ZC3H7A (BioGRID) [PMID 29395067, 30995489]; ZC3HAV1 (BioGRID) [PMID 29395067]; ZRANB1 (BioGRID) [PMID 35944360].
SMG1 is in a complex with EIF4A3 (CORUM) [PMID 16452507]; ETF1 (CORUM) [PMID 16452507]; GSPT1 (CORUM) [PMID 16452507]; MAGOH (CORUM) [PMID 16452507]; RBM8A (CORUM) [PMID 16452507]; SMG8 (IntAct) [PMID 14681455, 31729466, 31792449, 34698635]; SMG9 (IntAct) [PMID 14681455, 31729466, 31792449, 34698635]; UPF1 (CORUM) [PMID 16452507]; UPF2 (CORUM) [PMID 16452507]; UPF3B (CORUM) [PMID 16452507].